Phenotype: short zygomatic bone
Species: Mus musculus
Database: Mouse Genome Informatics, Mammalian Phenotype annotations of single-gene genotypes
Description: reduced length of the bone that forms the prominence of the cheek
Identifier: MP:0003108
Synonyms: decreased zygomatic bone length
Parent terms: is a small zygomatic bone; is a short facial bone

Genes whose perturbation gives this phenotype (4):
- Alx1 (ALX homeobox 1): Alx1<tm1Crm>/Alx1<tm1Crm> PMID:8673125
- Gja1 (gap junction protein, alpha 1): Gja1<tm1Kdr>/Gja1<tm1Kdr> PMID:11076975
- Hras (Hras proto-oncogene, GTPase): Hras<tm2Xbr>/Hras<tm2Xbr> PMID:18483625
- Six1 (sine oculis-related homeobox 1): Six1<tm1Mair>/Six1<tm1Mair> PMID:12834866
